Organism: Candida albicans SC5314
Source: Gene Ontology annotations
Aspect: molecular function
Evidence codes: IBA biological aspect of ancestor; IEA electronic annotation

Genes annotated directly (3):
- CAALFM_C104790WA (uncharacterized protein): enables, IBA
- CAALFM_C503100CA (uncharacterized protein): enables, IBA
- GCR3 (Gcr3p): enables, IEA; IBA

Further genes annotated to more specific terms (3):
CAALFM_C504290CA, CAALFM_C701190WA, EIF4E

GO term: RNA cap binding
Binding to a 7-methylguanosine (m7G) group or derivative located at the 5' end of an RNA molecule.
Identifier: GO:0000339
Parent terms: is a RNA binding
Child terms with annotated genes: RNA 7-methylguanosine cap binding (4)
